Transcription factor: FUS3 (AT3G26790)
Species: Arabidopsis thaliana
Database: AGRIS AtRegNet

Confirmed direct targets, repressed (1):
- GA3OX2 (gibberellin 3-oxidase 2)

Confirmed direct targets, repressed, PMID 14597573 (1):
SESA3

Unconfirmed direct targets, activated, PMID 15695450 (1):
- AT1G62290 (Saposin-like aspartyl protease family protein)
